Organism: Homo sapiens
Source: singleCellBase
Tissue: Embryonic stem cells

Markers, PMID 33152263 (1):
- CD74 (CD74 molecule)

Markers, PMID 33152263 (2):
- CD34 (CD34 molecule)
- HHEX (hematopoietically expressed homeobox)

Cell type: Hematopoietic cells, Embryonic stem cells
Subtypes: Immune cells; HSC
Papers: Defifining the Teratoma as a Model for Multi-lineage Human Development
